Transcription factor: ovo
Species: Drosophila melanogaster
Database: TFLink, small- and large-scale evidence

Targets (11):
- Mitf (mitf)
- otu (ovarian tumor)
- PlexA (Plexin A)
- RpS3A (Ribosomal protein S3A)
- Sxl (Sex lethal)
- plexA-RB
- orb (oo18 RNA-binding protein)
- ovo (ovo)
- spidey (spidey)
- m (miniature)
- dpr14 (defective proboscis extension response 14)
